Organism: Rattus norvegicus
Source: Gene Ontology annotations
Aspect: biological process
Evidence codes: IBA biological aspect of ancestor; IDA direct assay; IEA electronic annotation; ISO sequence orthology; ISS sequence or structural similarity

Genes annotated directly (5):
- Adgrf5 (adhesion G protein-coupled receptor F5): acts upstream of or within, ISO | involved in, IBA
- Mc4r (melanocortin 4 receptor): involved in, IDA PMID:14988515
- Mrap2 (melanocortin 2 receptor accessory protein 2): involved in, IEA; ISO
- Mup4l1 (major urinary protein 4 like 1): involved in, ISS
- Lep (leptin): involved in, IDA PMID:12058043; IBA

Genes annotated directly: acts upstream of or within, ISO (8):
Ahdc1, Col6a1, Eva1a, Gnas, Kl, Mtor, Prlh, Selenon

Further genes annotated to more specific terms (52):
AABR07037995.1, Ppp1r3c, Pgm1, Per2, Epm2a, Pgf, Atg2b, Atg2a, Stk40, Phka2, Lepr, Gys1, Gck, Ptges3, Rb1cc1, Pfkm, Pygm, Agl, Nr1d1, Acadm, Atg3, Akt1, Gsk3b, Atg12, Phka1,
Pgm2, Gyg1, Phkb, Tcf7l2, Comt, Gbe1, Phkg2, G6pc1, Wipi2, Pcdh12, Wipi1, Pygl, Stbd1, Prkag2, Slc37a4, Blvra, Nhlrc1, Wdr45, Gaa, Pygb, Gabarapl1, Ugp2, Gys2, Il6st, Adrb1,
Phkg1, Gnmt

GO term: energy reserve metabolic process
The chemical reactions and pathways by which a cell derives energy from stored compounds such as fats or glycogen.
Identifier: GO:0006112
Synonyms: energy reserve metabolism
Parent terms: is a energy derivation by oxidation of organic compounds
Child terms with annotated genes: glycogen metabolic process (52)
